Activation of gene expression by SREBF (SREBP)
Homo sapiens, Harmonizome dataset Reactome Pathways 2024

Link: https://reactome.org/PathwayBrowser/#/R-HSA-2426168
Set type: pathway
Association: protein-pathway associations from curated pathways
Measurement: association by literature curation

Genes (42):
- ACACA (acetyl-CoA carboxylase alpha)
- ACACB (acetyl-CoA carboxylase beta)
- CARM1 (coactivator associated arginine methyltransferase 1)
- CHD9 (chromodomain helicase DNA binding protein 9)
- CREBBP (CREB binding lysine acetyltransferase)
- CYP51A1 (cytochrome P450 family 51 subfamily A member 1)
- DHCR7 (7-dehydrocholesterol reductase)
- ELOVL6 (ELOVL fatty acid elongase 6)
- FASN (fatty acid synthase)
- FDFT1 (farnesyl-diphosphate farnesyltransferase 1)
- FDPS (farnesyl diphosphate synthase)
- GGPS1 (geranylgeranyl diphosphate synthase 1)
- GPAM (glycerol-3-phosphate acyltransferase, mitochondrial)
- HELZ2 (helicase with zinc finger 2)
- HMGCR (3-hydroxy-3-methylglutaryl-CoA reductase)
- HMGCS1 (3-hydroxy-3-methylglutaryl-CoA synthase 1)
- IDI1 (isopentenyl-diphosphate delta isomerase 1)
- LSS (lanosterol synthase)
- MED1 (mediator complex subunit 1)
- MTF1 (metal regulatory transcription factor 1)
- MVD (mevalonate diphosphate decarboxylase)
- MVK (mevalonate kinase)
- NCOA1 (nuclear receptor coactivator 1)
- NCOA2 (nuclear receptor coactivator 2)
- NCOA6 (nuclear receptor coactivator 6)
- NFYA (nuclear transcription factor Y subunit alpha)
- NFYB (nuclear transcription factor Y subunit beta)
- NFYC (nuclear transcription factor Y subunit gamma)
- PMVK (phosphomevalonate kinase)
- PPARA (peroxisome proliferator activated receptor alpha)
- RXRA (retinoid X receptor alpha)
- SC5D (sterol-C5-desaturase)
- SCD (stearoyl-CoA desaturase)
- SMARCD3 (SWI/SNF related BAF chromatin remodeling complex subunit D3)
- SP1 (Sp1 transcription factor)
- SQLE (squalene epoxidase)
- SREBF1 (sterol regulatory element binding transcription factor 1)
- SREBF2 (sterol regulatory element binding transcription factor 2)
- TBL1X (transducin beta like 1 X-linked)
- TBL1XR1 (TBL1X/Y related 1)
- TGS1 (trimethylguanosine synthase 1)
- TM7SF2 (transmembrane 7 superfamily member 2)
